syncytium
Drosophila melanogaster, Alliance of Genome Resources curated wild-type expression

A multi-nucleate cell having no internal boundaries between nuclei.

Identifier: FBbt:00007290
Parent terms: is a cell
Child terms with annotated genes: somatic muscle cell (874)
Further genes annotated only to more specific terms: 874

Genes expressed here (1):
- ball (ballchen): (embryonic stage 3, immunohistochemistry) PMID:25190057
